Organism: Drosophila melanogaster
Source: Gene Ontology annotations
Aspect: cellular component
Evidence codes: IBA biological aspect of ancestor; IDA direct assay; IEA electronic annotation; IMP mutant phenotype; IPI physical interaction; ISS sequence or structural similarity; NAS non-traceable author statement

Genes annotated directly (26):
- Med (Medea): part of, IPI with Mad PMID:20010841; IEA
- Ptx1 (Ptx1): part of, ISS
- Mad (Mothers against dpp): part of, IPI with Med PMID:20010841; IEA
- Brf (Brf RNA polymerase III subunit): part of, IPI with Trf PMID:10850489
- pan (pangolin): part of, IPI with Coop PMID:20439429; IEA
- Sbf (SET domain binding factor): part of, IPI PMID:14979030
- Coop (Corepressor of Pangolin): part of, IPI with pan PMID:20439429; IBA
- exd (extradenticle): part of, IPI with abd-A PMID:18694568; IPI with hth PMID:18694568; IDA PMID:7846045; IDA PMID:8104703
- CrebA (Cyclic-AMP response element binding protein A): part of, IPI with Jig PMID:37144466
- nej (nejire): part of, IPI PMID:14979030; IBA
- Mondo (mondo): part of, ISS PMID:11230181
- Ubx (Ultrabithorax): part of, NAS PMID:10067897; IMP PMID:11851425; IMP PMID:2567632; IMP PMID:7846045
- Caf1-55 (Chromatin assembly factor 1, p55 subunit): part of, IPI with Trf2 PMID:12459787
- Dref (DNA replication-related element factor): part of, IPI with Trf2 PMID:12459787
- abd-A (abdominal A): part of, IPI with exd PMID:18694568; IPI with hth PMID:18694568; IDA PMID:7846045
- Iswi (Imitation SWI): part of, IPI with Trf2 PMID:12459787
- mof (males absent on the first): part of, IDA PMID:20620953
- ac (achaete): part of, IPI with da PMID:1915272
- trx (trithorax): part of, IPI PMID:14979030
- hth (homothorax): part of, IDA PMID:16778079; IPI with abd-A PMID:18694568; IPI with exd PMID:18694568; IDA PMID:9346235
- da (daughterless): part of, IPI with l(1)sc PMID:1915272; IBA
- Trf (TBP-related factor): part of, IPI with Brf PMID:10850489
- sc (scute): part of, IPI with da PMID:1915272; IEA
- l(1)sc (lethal of scute): part of, IPI with da PMID:1915272; IEA
- Jig (Jig): part of, IPI with CrebA PMID:37144466
- hyx (hyrax): part of, IPI with ci PMID:19368795

Genes annotated directly: part of, IBA (55):
hng3, CG13627, Ssb-c31a, MED25, hng2, brwl, CG42526, dysf, Chi, CG13609, Optix, CG9948, Rbf2, CG11723, dac, Rbf, Dlip3, fuss, CG8119, Adf1, sd, NFAT, Six4, Jra, jigr1,
hng1, CG8765, CoRest, CG45071, sima, CG12768, CG6163, CG17002, wde, MESR4, Snoo, CG11504, Map60, gro, CG10949, MED23, CG3919, CrebB, CG6276, so, pho, phol, Mes2, Hmr, stwl,
Hr38, CG4404, CG7745, CG16779, CG6683

Genes annotated directly: part of, IEA (12):
Clk, cyc, Dad, Dp, E2f1, E2f2, gce, sim, Smox, Su(H), Taf4, tgo

Further genes annotated to more specific terms (160):
acj6, alien, aly, arm, ase, asf1, Bdp1, Bfc, Bgb, Bro, can, caz, CDK2AP1, Cdk7, CG11350, CG11584, CG11585, CG1368, CG14930, CG2962, CG31626, CG32564, CG32603, CG34205, CG34224,
CG42516, CG42588, CG7099, CG8950, Chd3, comr, ctp, CycH, ear, ebi, EcR, ftz-f1, Gas41, Gem2, H, hay, HDAC1, ix, kay, kto, l(2)37Cd, l(3)mbt, lgs, lin-52, Lint-O,
mam, mask, Mat1, Max, MBD-like, MED1, MED10, MED11, MED14, MED15, MED16, MED17, MED18, MED19, MED20, MED21, MED22, MED24, MED26, MED27, MED28, MED30, MED31, MED4, MED6,
MED7, MED8, MED9, MEP-1, Mi-2, mia, mip120, mip130, mip40, moon, mrn, MTA1-like, Muc91C, Myb, N, NC2alpha, NC2beta, Nelf-A, NELF-B, Nelf-E, nerfin-1, nerfin-2, Nf-YA, Nf-YB, Nf-YC,
nht, nub, nxf2, Nxt1, Panx, Pbp45, Pbp49, Pbp95, pdm2, pdm3, pygo, sa, Saf6, shn, simj, Sin3A, skd, Smn, Smr, srp, Ssl1, Su(var)3-3, Taf1, Taf10, Taf10b,
Taf11, Taf12, Taf12L, Taf13, TAF1B, TAF1C-like, Taf2, Taf3, Taf5, Taf6, Taf7, Taf8, Taf9, Tbp, Tfb1, Tfb4, Tfb5, TfIIA-L, TfIIA-S, TfIIA-S-2, TfIIEalpha, TfIIEbeta, TfIIFalpha, TfIIFbeta, TH1,
tomb, topi, Trf2, ttk, udd, usp, vvl, wuc, Xpd, yki

GO term: transcription regulator complex
A protein complex that is capable of associating with DNA by direct binding, or via other DNA-binding proteins or complexes, and regulating transcription.
Identifier: GO:0005667
Parent terms: is a protein-containing complex
Child terms with annotated genes: RNA polymerase I transcription regulator complex (3); NuRD complex (9); transcription repressor complex (38); snRNA-activating protein complex (3); RNA polymerase II transcription regulator complex (146); RNA polymerase III transcription regulator complex (8)
